Organism: Homo sapiens
Source: Probes & Drugs

Targets (6):
- ALB (albumin): biochemical pActivity 4.71
- AMY2: biochemical pActivity 4.72
- SGMS1 (sphingomyelin synthase 1): cellular pActivity 5.55
- SGMS2 (sphingomyelin synthase 2): cellular pActivity 5.7
- ACHE (acetylcholinesterase (Yt blood group)): biochemical pActivity 5.88
- BCHE (butyrylcholinesterase): biochemical pActivity 4.41

Compound: MALABARICONE A
